# PMC5995256 F5

Organism: Homo sapiens
Source: Enrichr library PFOCR Pathways 2023
Set type: genes read from a pathway figure of a published paper
Resource: https://pfocr.wikipathways.org/

Genes (12):
- BAD (BCL2 associated agonist of cell death)
- CDC37 (cell division cycle 37, HSP90 cochaperone)
- GDF15 (growth differentiation factor 15)
- GRB2 (growth factor receptor bound protein 2)
- ILK (integrin linked kinase)
- MCL1 (MCL1 apoptosis regulator, BCL2 family member)
- NANOG (Nanog homeobox)
- PDK1 (pyruvate dehydrogenase kinase 1)
- PTEN (phosphatase and tensin homolog)
- RHEB (Ras homolog, mTORC1 binding)
- TSC1 (TSC complex subunit 1)
- TSC2 (TSC complex subunit 2)

Study: PMC5995256
